RANKL RANK signaling
Homo sapiens, Harmonizome dataset WikiPathways Pathways 2024

Link: https://www.wikipathways.org/pathways/WP2018.html
Set type: pathway
Association: protein-pathway associations from curated pathways
Measurement: association by literature curation

Genes (50):
AKT1, AKT2, CBL, CDC42, CHUK, FHL2, FOS, GAB2, IKBKB, IKBKG, JUN, LYN, MAP2K1, MAP2K6, MAP2K7, MAP3K7, MAPK1, MAPK14, MAPK3, MAPK8, MAPK9, MITF, MTOR, NFATC1, NFKB1,
NFKB2, NFKBIA, PAPSS2, PIK3R1, PIK3R2, PLCG1, PTK2, RAC1, RELA, RELB, SPI1, SQSTM1, SRC, STAT1, SYK, TAB1, TAB2, TNFRSF11A, TNFRSF11B, TNFSF11, TRAF1, TRAF2, TRAF3, TRAF5, TRAF6
